cell activation
Mus musculus, Gene Ontology annotations

A multicellular organismal process by which exposure to an activating factor such as a cellular or soluble ligand results in a change in the morphology or behavior of a cell.

Identifier: GO:0001775
Parent terms: is a cellular process; is a multicellular organismal process
Child terms with annotated genes: cell activation involved in immune response (221); egg activation (14); skeletal muscle satellite cell activation (7); platelet activation (62); keratinocyte activation (3); endothelial cell activation (11); leukocyte activation (685); glial cell activation (50); fibroblast activation (12)
Aspect: biological process
Further genes annotated only to more specific terms: 780
Evidence codes: IBA biological aspect of ancestor; IDA direct assay; IEA electronic annotation; IGI genetic interaction; IMP mutant phenotype; ISO sequence orthology; ISS sequence or structural similarity

Genes annotated directly (13):
- Cdr2 (cerebellar degeneration-related 2): acts upstream of or within, IMP (occurs in CD8-positive, alpha-beta cytotoxic T cell) PMID:29093272
- Clec7a (C-type lectin domain family 7, member a): involved in, IDA (occurs in dendritic cell; part of response to yeast) PMID:19136564
- Plcg2 (phospholipase C, gamma 2): involved in, IMP (occurs in dendritic cell; part of response to yeast) PMID:19136564
- Gata3 (GATA binding protein 3): acts upstream of or within, IMP PMID:17082577
- Ephb1 (Eph receptor B1): involved in, IEA
- Tgfb1 (transforming growth factor, beta 1): acts upstream of or within, IDA PMID:21956870
- Plin5 (perilipin 5): acts upstream of or within, IGI with Fabp1 (occurs in hepatic stellate cell) PMID:29317465
- Syk (spleen tyrosine kinase): involved in, IMP (occurs in dendritic cell; part of response to yeast) PMID:19136564
- Cd24a (CD24a antigen): involved in, ISS; IBA; IEA; ISO; 1 more
- Igf1 (insulin-like growth factor 1): acts upstream of or within, ISO PMID:22797923
- Ugt1a1 (UDP glucuronosyltransferase 1 family, polypeptide A1): acts upstream of or within, IMP (occurs in Kupffer cell) PMID:33961837
- Ccl3 (C-C motif chemokine ligand 3): involved in, ISS
- Fabp1 (fatty acid binding protein 1, liver): acts upstream of or within, IGI with Plin5 (occurs in hepatic stellate cell) PMID:29317465
